Organism: Rattus norvegicus
Source: Gene Ontology annotations
Aspect: biological process
Evidence codes: ISO sequence orthology

Genes annotated directly (1):
- Gdf7 (growth differentiation factor 7): acts upstream of or within, ISO

GO term: roof plate formation
The formation of a single row of glia at the dorsal midline of the developing neural tube. This region provides inductive signals for the specification of neuronal cell types and of the specification of neural crest cells. The cells comprising the roof plate are the precursors to radial glial cells.
Identifier: GO:0021509
Parent terms: is a anatomical structure formation involved in morphogenesis; part of neural tube formation
